Organism: Rattus norvegicus
Source: Alliance of Genome Resources disease annotations
Evidence codes: IEA electronic annotation

Associated genes (1):
- Glud1 (glutamate dehydrogenase 1): implicated via orthology, IEA based on GLUD1 (Hsa)

Disease: familial hyperinsulinemic hypoglycemia 6
A hyperinsulinemic hypoglycemia characterized by autosomal dominant inheritance of excessive insulin secretion, asymptomatic hyperammonemia and episodes of hypoglycemia induced by fasting or protein rich meals that has material basis in mutation in the GLUD1 gene on chromosome 10q23.3.
Identifier: DOID:0070217
Synonyms: GLUD1-RELATED CONDITION; HHF6; HI/HA syndrome; hyperinsulinism-hyperammonemia syndrome
Parent terms: is a autosomal dominant disease; is a hyperinsulinemic hypoglycemia
